# S-adenosylmethionine biosynthetic process

Organism: Candida albicans SC5314
Source: Gene Ontology annotations
Aspect: biological process
Evidence codes: IBA biological aspect of ancestor

The chemical reactions and pathways resulting in the formation of S-adenosylmethionine, S-(5'-adenosyl)-L-methionine, an important intermediate in one-carbon metabolism.

Genes annotated directly (1):
- SAM2 (methionine adenosyltransferase): involved in, IBA

Identifier: GO:0006556
Synonyms: S-adenosyl methionine biosynthesis; S-adenosyl methionine biosynthetic process; S-adenosylmethionine anabolism; S-adenosylmethionine biosynthesis; S-adenosylmethionine formation; S-adenosylmethionine synthesis
Parent terms: is a sulfur compound biosynthetic process; is a S-adenosylmethionine metabolic process
